Brain expression cluster 38: Sub-cortical - Mixed function
Homo sapiens, Human Protein Atlas

Genes (321):
ABHD12B, ADAM12, ADAMTSL1, ADCY8, ADGRA1, ADGRD1, ADGRG6, ADRA1D, AMOTL1, AMZ1, ANGPTL7, ANKRD34C, AP1B1, APC, AREL1, ARHGAP27, ARHGAP35, ARRB1, ASAP1, ASB18, ATAD2, ATP2A3, BCL7B, C1QTNF2, C20orf202,
CACNA1G, CACNG5, CALML3, CAMK2D, CAMSAP1, CARD11, CASQ2, CCBE1, CCDC136, CCDC192, CCNF, CD226, CDADC1, CDH6, CEP68, CHRNA2, CHRNA3, CHRNA4, CHRNA5, CHRNB2, CHST1, CIROZ, CLEC16A, CNTN4, COL4A4,
CPNE4, CPNE7, CRYBB2, CRYBB3, CTNNBIP1, CYFIP2, CYLD, CYP19A1, CYP27C1, CYP2J2, DBNDD1, DCSTAMP, DEFB1, DGCR6L, DKK2, DLGAP3, DLGAP4, DPM2, DPP9, DPYS, DTX2, DYRK1B, EEF2KMT, EFNA2, EHBP1,
ENSG00000258417, EPS15L1, ERCC2, EXTL3, F11, FAM20A, FAM20C, FAM32A, FAM53C, FBXO10, FLRT1, FNDC5, FOXP2, FRAS1, FRMPD1, FSTL4, FZD9, GABBR1, GALNT14, GALNTL6, GAP43, GBX2, GDF10, GDNF, GDPD5,
GPR153, GPR161, GRID2IP, GRIN2D, GRINA, GRIP2, GRWD1, GSG1L, HAND1, HCN4, HEBP2, HELT, HES3, HIRA, HRH3, HTR7, IGSF22, IKBKE, IL2RB, ILDR2, INPP4B, INSYN2A, IPO9, ISM1, KAT2A,
KCND3, KCNQ3, KIAA0319, KIAA0319L, KIAA1958, KLHL13, KLHL41, KRT31, LASP1, LEF1, LETM1, LHFPL3, LHX9, LKAAEAR1, LRP8, LRRN2, LRRTM1, LRTM2, LSAMP, LY6L, LY6S, LYPD6B, MAP3K14, MARK4, MATN3,
MED19, MEI1, METTL2B, MIMS2, MMP10, MMS19, MRAP2, MRM1, MTOR, MYBPH, MYF6, MYO18B, MYO1B, NAT16, NEXN, NKD1, NMU, NOG, NPAS2, NPL, NPRL3, NTNG1, NTS, NUDT18, OPA3,
OPRL1, OPRM1, OR1E1, OR3A1, OR3A2, ORAI3, OTUB2, OXGR1, PALM2AKAP2, PANK2, PBX4, PCOLCE2, PDE3A, PID1, PITPNM1, PLA2G15, PLEKHD1, POLR1A, POMGNT2, PPM1J, PPP1R17, PPP2R1A, PPP4R4, PRKAG2, PRKCH,
PTHLH, PTPA, PTPN3, PTPRA, PTPRM, PVALB, PYCR3, RAB35, RAB4A, RALGAPA2, RAPGEF4, RASSF3, RBPMS2, RDH12, RETREG3, RGL1, RGP1, RGS16, RGS3, RGS7BP, RGS8, RIMS3, RITA1, RNF182, RNF4,
RNF6, ROBO1, RORA, RPH3A, RPS10-NUDT3, RPS6KL1, RPUSD3, RRP9, SCN2B, SEMA3E, SEMA3F, SEMA4G, SESN2, SHISAL1, SHOX2, SLC2A13, SLC35C1, SLC35D3, SLC35E1, SLC38A7, SLC38A8, SLC6A13, SLC7A3, SLC8A1, SMCO2,
SMIM45, SMPX, SP5, SPATA20, SPHK1, SRM, ST3GAL3, STARD3, STK32C, STK35, STPG4, STUM, STXBP6, SULT2B1, SYT9, TAFA3, TAFA4, TBC1D16, TBC1D22B, TBK1, TCF7L2, TESK1, THSD4, TINCR, TLK1,
TMEM108, TMEM127, TMEM163, TMEM164, TMEM177, TMEM178B, TMEM26, TMEM37, TMEM41A, TMEM50B, TMEM65, TMEM8B, TMTC1, TP53I3, TRAPPC1, TRAV24, TRAV3, TRAV6, TRBJ2-1, TRBJ2-2, TRBJ2-2P, TRBJ2-3, TRBJ2-4, TRBJ2-6, TRBJ2-7,
UBL4B, UPK3B, UXS1, VANGL1, VTI1A, WNT2, WNT3, WNT9B, XKR4, ZAP70, ZBTB7C, ZDHHC22, ZDHHC5, ZNF175, ZNF383, ZNF423, ZNF467, ZNF513, ZNF516, ZNF629, ZWINT
